Organism: Bos taurus
Source: Gene Ontology annotations
Aspect: biological process
Evidence codes: IEA electronic annotation

Genes annotated directly (1):
- BHMT2 (betaine--homocysteine S-methyltransferase 2): involved in, IEA

GO term: S-methylmethionine metabolic process
The chemical reactions and pathways involving S-methyl-methionine (SMM). SMM can be converted to methionine by donating a methyl group to homocysteine, and concurrent operation of this reaction and that mediated by MMT sets up the SMM cycle.
Identifier: GO:0033477
Synonyms: S-methylmethionine metabolism
Parent terms: is a modified amino acid metabolic process; is a sulfur compound metabolic process
